RNA polymerase II core complex assembly
Canis lupus familiaris, Gene Ontology annotations

The aggregation, arrangement and bonding together of a set of components to form the eukaryotic RNA polymerase II core complex.

Identifier: GO:1990114
Synonyms: DNA-directed RNA polymerase II, core complex assembly
Parent terms: is a protein-containing complex assembly
Aspect: biological process
Evidence codes: IBA biological aspect of ancestor; IEA electronic annotation

Genes annotated directly (1):
- A0A8I3NSF5: involved in, IBA

Genes annotated directly: involved in, IBA; IEA (4):
PFDN5, GTF2B, A0A8I3RTE4, A0A8I3N5C3
